negative regulation of macrophage inflammatory protein 1 alpha production (GO:0071641)
Mus musculus, miEAA, GO Annotations indirect mature

microRNAs (5):
mmu-miR-139-5p mmu-miR-181a-5p mmu-miR-1912-3p mmu-miR-1934-5p mmu-miR-5135
